Kinase: RIPK3 (receptor interacting serine/threonine kinase 3)
Species: Homo sapiens
Database: KEA3, PhosphoNetworks.rawKSI library
Content: substrates found on protein microarrays (PhosphoNetworks)

Substrates (85):
- ACAP2 (ArfGAP with coiled-coil, ankyrin repeat and PH domains 2)
- AIRE (autoimmune regulator)
- ANKS1A (ankyrin repeat and sterile alpha motif domain containing 1A)
- ASAP3 (ArfGAP with SH3 domain, ankyrin repeat and PH domain 3)
- ATF6 (activating transcription factor 6)
- BAD (BCL2 associated agonist of cell death)
- BFAR (bifunctional apoptosis regulator)
- CAMKK1 (calcium/calmodulin dependent protein kinase kinase 1)
- CBL (Cbl proto-oncogene)
- CENPA (centromere protein A)
- CENPS (centromere protein S)
- CHEK2 (checkpoint kinase 2)
- CHGB (chromogranin B)
- CNOT10 (CCR4-NOT transcription complex subunit 10)
- CSDC2 (cold shock domain containing C2)
- CSDE1 (cold shock domain containing E1)
- CSRP3 (cysteine and glycine rich protein 3)
- DDX42 (DEAD-box helicase 42)
- EIF2AK2 (eukaryotic translation initiation factor 2 alpha kinase 2)
- EIF4B (eukaryotic translation initiation factor 4B)
- EIF4H (eukaryotic translation initiation factor 4H)
- EP400 (E1A binding protein p400)
- EXOSC5 (exosome component 5)
- EXOSC7 (exosome component 7)
- EZH1 (enhancer of zeste 1 polycomb repressive complex 2 subunit)
- FBP1 (fructose-bisphosphatase 1)
- FIP1L1 (factor interacting with PAPOLA and CPSF1)
- FOXP1 (forkhead box P1)
- GPBP1L1 (GC-rich promoter binding protein 1 like 1)
- HIRIP3 (HIRA interacting protein 3)
- HLCS (holocarboxylase synthetase)
- HNRNPK (heterogeneous nuclear ribonucleoprotein K)
- JADE1 (jade family PHD finger 1)
- KCNIP1 (potassium voltage-gated channel interacting protein 1)
- KHDC4 (KH domain containing 4, pre-mRNA splicing factor)
- KHDRBS2 (KH RNA binding domain containing, signal transduction associated 2)
- LAS1L (LAS1 like ribosome biogenesis factor)
- LIG1 (DNA ligase 1)
- LRRFIP1 (LRR binding FLII interacting protein 1)
- LUZP1 (leucine zipper protein 1)
- MAGEB6 (MAGE family member B6)
- MAPK1 (mitogen-activated protein kinase 1)
- MIS18BP1 (MIS18 binding protein 1)
- MYRF (myelin regulatory factor)
- NAP1L1 (nucleosome assembly protein 1 like 1)
- NEK3 (NIMA related kinase 3)
- NEUROD1 (neuronal differentiation 1)
- NFATC3 (nuclear factor of activated T cells 3)
- NFATC4 (nuclear factor of activated T cells 4)
- NMRAL1 (NmrA like redox sensor 1)
- NUP133 (nucleoporin 133)
- PAGE4 (PAGE family member 4)
- PAXBP1 (PAX3 and PAX7 binding protein 1)
- PITX1 (paired like homeodomain 1)
- PLG (plasminogen)
- POP7 (POP7 ribonuclease P/MRP subunit)
- POU6F1 (POU class 6 homeobox 1)
- PPP1R13L (protein phosphatase 1 regulatory subunit 13 like)
- PQBP1 (polyglutamine binding protein 1)
- PRDX5 (peroxiredoxin 5)
- RBBP5 (RB binding protein 5, histone lysine methyltransferase complex subunit)
- RBM17 (RNA binding motif protein 17)
- RSBN1 (round spermatid basic protein 1)
- RXRG (retinoid X receptor gamma)
- SAFB2 (scaffold attachment factor B2)
- SOX10 (SRY-box transcription factor 10)
- SP100 (SP100 nuclear body protein)
- SSX2 (SSX family member 2)
- STK16 (serine/threonine kinase 16)
- SUFU (SUFU negative regulator of hedgehog signaling)
- TCEAL6 (transcription elongation factor A like 6)
- TERF2IP (TERF2 interacting protein)
- TRIM24 (tripartite motif containing 24)
- TRIM26 (tripartite motif containing 26)
- TSC22D3 (TSC22 domain family member 3)
- TSC22D4 (TSC22 domain family member 4)
- UBXN1 (UBX domain protein 1)
- WDR45B (WD repeat domain 45B)
- XRCC1 (X-ray repair cross complementing 1)
- ZBTB18 (zinc finger and BTB domain containing 18)
- ZCCHC8 (zinc finger CCHC-type containing 8)
- ZHX1 (zinc fingers and homeoboxes 1)
- ZSCAN20 (zinc finger and SCAN domain containing 20)
- ZSCAN32 (zinc finger and SCAN domain containing 32)
- ZYX (zyxin)
